# phosphoribulokinase activity

Organism: Escherichia coli K-12
Source: Gene Ontology annotations
Aspect: molecular function
Evidence codes: IEA electronic annotation

Catalysis of the reaction: D-ribulose 5-phosphate + ATP = D-ribulose 1,5-bisphosphate + ADP + 2 H+.

Genes annotated directly (1):
- prkB (putative phosphoribulokinase): enables, IEA

Identifier: GO:0008974
Parent terms: is a kinase activity; is a phosphotransferase activity, alcohol group as acceptor
